Organism: Mus musculus
Source: Gene Ontology annotations
Aspect: cellular component
Evidence codes: IDA direct assay; IEA electronic annotation

Genes annotated directly (9):
- Gbp2 (guanylate binding protein 2): located in, IDA PMID:18025219
- Gbp2b (guanylate binding protein 2b): located in, IDA PMID:18025219
- Gbp3 (guanylate binding protein 3): located in, IDA PMID:18025219
- Gbp6 (guanylate binding protein 6): located in, IDA PMID:18025219
- Gbp7 (guanylate binding protein 7): located in, IDA PMID:18025219
- Gbp9 (guanylate-binding protein 9): located in, IDA PMID:18025219
- Iigp1 (interferon inducible GTPase 1): located in, IDA PMID:18772884; IEA
- Tgtp1 (T cell specific GTPase 1): located in, IEA
- Tgtp2 (T cell specific GTPase 2): located in, IEA

GO term: symbiont-containing vacuole membrane
The lipid bilayer surrounding a symbiont-containing vacuole, derived from both the host and symbiont.
Identifier: GO:0020005
Synonyms: parasitophorous vacuolar membrane
Parent terms: is a organelle membrane; part of symbiont-containing vacuole
